Hafnia alvei: curated Gene Ontology annotations
Source: UniProt-GOA
Evidence codes: ISS sequence or structural similarity

peptidoglycan binding (molecular function, GO:0042834)
- eaeA (Intimin): enables, ISS

cell outer membrane (cellular component, GO:0009279)
- eaeA: located in, ISS

cell-cell adhesion (biological process, GO:0098609)
- eaeA: involved in, ISS
